Organism: Homo sapiens
Source: Harmonizome dataset DisGeNET Gene-Disease Associations
Set type: disease
Association: gene-disease associations curated from genetic association studies
Measurement: genetic association by data aggregation from genome-wide association and other genetic association studies

Genes (56):
VWF, GDF2, STON1, FBL, NOTCH1, ACVRL1, ATP7B, NAAA, SST, DLL4, AFP, SLC30A10, CD163, ACCS, CA9, RBPJ, GPT, IL18, CBS, BCHE, KRT8, GTF2A1L, KRT18, STK10, TGFB1,
AFM, LIPA, ALB, GAS6, PKHD1, F2, SMAD4, PHKA2, EOGT, STON1-GTF2A1L, ACSS2, DOCK6, ACE, ANKRD11, GBE1, JAK2, MST1R, NOS3, STN1, PHKG2, IFNL3, PLA2G15, KDR, VEGFA, F5,
SERPINA1, ENG, HMOX1, ARHGAP31, SLC17A5, PDF

Gene list: Esophageal Varices
Link: https://www.disgenet.org/browser/0/1/0/C0014867
